Gene list: mmu-miR-696
Species: Mus musculus
Database: Enrichr library TargetScan microRNA 2017
Set type: predicted targets of a microRNA
Resource: http://www.targetscan.org/

Genes (662):
Kcnq4, Btg2, Tns3, Paqr9, Tsc2, Cdk12, B4galt5, Ascl4, Rad51b, Kank2, Itga2, Stx18, Tmtc3, Naif1, Slc26a11, Tmem242, Cep350, Coa4, Rnf111, Ankrd12, Zfp24, Mro, Ogdhl, Cds2, Vwa1,
Myzap, Cavin4, Rad54b, Ywhag, Smpx, Zscan20, Slc17a6, Id3, Slc66a2, Sash1, Cisd3, Cul4a, Lep, Gigyf1, Bcl2l11, Klhl14, Ctdspl, Bltp3a, H1f0, Hr, Qser1, Ddit4, Nat10, Pip4k2b, Vcan,
Tmem150a, Pakap, Dock5, Mcc, C1rl, Ajuba, Zbtb43, Fubp3, Mbnl3, Fndc3b, Ppargc1a, Csf2rb, Foxa1, Cd177, Phf21b, Tbx2, Armc10, Cntfr, Rad50, Shisa9, T, ZNF831, Cpped1, Kcng3, Apba1,
Vat1l, 4933427D14Rik, Tmem240, Shc2, Ank1, Gphr, Ybey, Jdp2, Hpcal4, Fam32a, Mtus1, Sgcg, Slc39a13, Thbs2, Rassf2, Lsm3, Igf2r, Lpo, Rxra, Fli1, Parpbp, Sema3d, Nxph3, Znhit3, H3c1,
Nfix, Kalrn, C17ORF75, Zfp82, Tpst2, Entpd4, Smad2, Rab11fip3, Parn, Wwox, Zfp661, Ptpn9, Pxdc1, Meaf6, Znrf1, Muc13, Lcor, Katnal1, Lrrc55, Gpr161, Capn6, Meltf, Cxcl11, Dnajc11, Sema4d,
Txndc9, Lpcat2, Col11a2, Smtnl2, Spon1, Mcu, Stat5b, Lrrc10, Dnajb5, Gpr62, Negr1, Mfsd11, Kcnj12, Ncor2, Stxbp5l, Fgf14, Sprr4, Hsd17b7, Fcrl1, Ankrd52, Card10, Tbl1x, Klf13, Cln5, Niban1,
Tent5a, Sema4f, Aqp1, Mpig6b, Abi2, Sh3pxd2a, Pcdha1, Ncan, Usp10, Zfp618, Fhl1, Ccdc3, Rab6a, Epm2aip1, Acp3, Rbm33, Srcin1, Col12a1, Adcy1, Adamts5, Disc1, Ubn2, Bbs12, Fhip1a, Pcdhac1,
Cep112, Igfbp4, Hras, Dzip1, Lrrc15, Tmem164, Mical3, Hivep2, Hmgn3, Pcdh9, Spin4, Kcnk10, Emp2, Pdgfc, Tpm3, Cask, Ctdspl2, Eif4ebp2, Pitpnb, Gnb4, Rpp14, Ahsg, Neurod2, Faxc, Ccni,
C1QTNF8, Npr3, Psmd5, Kdm4a, Zfp652, St8sia1, Egln1, Gria4, Dpp10, Rflnb, C1ORF43, Tmem130, Lmx1b, Cpsf6, Rnf169, Pcdha12, Dennd1b, Iars2, Cxcr2, Zc3h6, Crot, mt-Tp, Map1b, Zdhhc7, Aldh8a1,
Pcdha6, Rhou, Rnase13, Rab18, Gabrg2, Nav1, Lss, Plcxd3, TMEM189-UBE2V1, Gxylt1, Il10rb, Zfx, Wdr20, Arf3, Slc9a5, Mpv17, Unc13b, Otud1, Dtx1, Insm1, Gcnt1, Spsb1, Txnl4a, Prr15l, Lzic,
Prg4, Pde7a, CYP2J2, Bmpr1b, Txlnb, Atpaf2, Lbx1, Lgi3, Kcnh1, Sys1, Rap1gap, Tpd52l2, Fhdc1, Pcdha11, Ube3b, Shc3, Mrpl17, Nxpe3, Txnl4b, Ube2v1, Rbbp5, Snx18, Tmtc1, C1ORF226, Ephb1,
Col24a1, Elfn2, Unc13a, Gfra1, Tmem64, Raph1, Itprip, Dio2, Zdhhc21, Elf5, Tmem167b, Ntrk2, Kpna1, Xrcc1, Pard6b, Slc4a8, Sec14l1, Tfec, Samd4, Baalc, Ndufab1, Glce, Prrc1, Mrpl46, Zfand3,
Fzd7, Bclaf1, Coro6, Syt11, Gabarapl1, Cd164, Smyd5, Slc26a7, Zcchc24, Ip6k1, Apoa5, Cdh24, Mall, Itga10, Ndfip2, Il17rd, Ing1, Elavl2, Slc44a5, APCDD1L, Trim66, Sim2, Crtc3, Glis3, Sox12,
Scrt1, Evpl, Blnk, Acvr2b, Sez6, Trp53inp1, Rbpms2, Tmem50a, Csdc2, Slc45a4, Clip4, Tmem65, Aqp5, Clock, Cdk17, Ptgr3, Armc8, Usp2, Slc12a2, Tmem201, Map3k21, Clk3, Cdpf1, Map7d3, Gabbr2,
Efr3a, Trp53i11, Mafb, Plcg1, Epn2, Elavl3, Agap1, Tub, Samd4b, Nr4a3, Crlf3, Fbxo34, Gdap1, Pcdha10, Ctdsp2, Pars2, Hhex, Tshz3, Hnrnpab, Glul, Rnf141, Rbbp8nl, Adam8, KIAA0040, Ago2,
Aacs, Unk, Kdm6b, Fam124a, Kdm7a, Zc3h12d, Snx20, Nptx1, Fam167a, Ppargc1b, Tmem82, Mal2, Hephl1, Six4, Xpnpep3, Plcb4, Dag1, Apool, C11ORF45, Tubgcp4, GPR89B, Ndufb4, Pde10a, Itpripl2, Kcnj14,
Adam11, Fbxo32, Urb1, Sh3rf1, Otulinl, Ccdc106, Atg13, Phf6, Tob2, Drd5, Rmdn1, Sgpl1, Etnk1, Dnmt3a, Klf7, Rspo4, Scml4, Ccdc170, Actr2, Hint1, Rab31, Peak1, Taf10, Tshz2, Flt4,
Mlc1, Mex3b, Pcdha8, Runx2, Nsun7, Erln, Dlg2, Rbm17, Ociad1, Spry4, Adipor2, Gls, Thap3, Tars1, Tox3, ZFY, Scrt2, ATAD3C, Agfg2, Mtmr2, Efr3b, SRSF8, Fndc3a, Tgfbr3, Eif2b1,
Ppm1a, Mocs1, Alx4, Kcnn3, Dlgap1, Parp11, Unc5a, Clvs2, Smg1, Gpr132, Rab37, Abhd17c, Brsk2, Il33, Camta1, Cdh10, Tti1, Supt7l, Dcdc2a, Bclaf3, C1ORF21, C17ORF82, Sin3b, Rbm11, Zfp12,
Slc25a12, Pgr, Usf3, N4bp3, Ehf, G3bp2, Fermt3, Adora3, Aff2, Churc1, Cacna1e, Mpzl1, Slc1a2, Wdr48, Atp8a1, Fsd1l, Fads1, Agps, Myocd, Antxr2, Slc41a1, Tspan3, Atxn3, Aldh1a2, Rimbp2,
Lrrc27, Gna13, Bnc2, Ubp1, Tmem263, Hepacam, Senp2, Gpd1l, Pou4f2, Lyve1, Pcdha9, Cpeb3, Polr2m, Etv6, Marveld1, Rnps1, Fgf23, Hpse2, Sik3, Pcdhac2, Fermt1, Gnpda1, Pcdha5, Celf4, Scn4a,
Ccrl2, Fam163a, Sack1h, Vash2, Bend3, Slc46a3, Nfia, Hic2, Pcdha3, Ndn, Fcamr, Dlx6, Fmnl3, Ankrd35, Lamb2, Dmrt2, Ina, Grin3a, She, Carns1, Ssh3, Gm13377, Cdr2l, Cntnap2, Tmod1,
Ddx3x, Maml3, Otulin, Slc38a1, Fbxw11, Dennd2c, Sp1, Hdac4, Zranb2, Krt33b, Tnrc6c, Epb41l1, Rnf144a, Cenpn, Zfp629, GABPAP, Masp2, Scn3b, Lipg, Dcc, Spata6l, Celsr1, Slc49a4, Abhd13, Ptprb,
Phactr4, Ppp1r3b, Erp27, Bdkrb2, Pcdha7, Stip1, Sh3rf3, Zxdb, Celf5, Ltbr, Sppl3, Wdr43, Brinp2, Sorcs2, Ubald2, Hif3a, Nr4a1, Lhfpl3, Kctd16, Map2k7, Cdc42bpb, Slitrk3, Arl11, Atp1a4, Prrg2,
Pi4ka, Gpn1, Zswim6, Parp8, Pcdha4, Nfx1, Cul1, Kidins220, Sort1, Ccsap, Enpp1, Gpr156, Adarb1, Dgcr2, Chst1, Alg14, Tmem259, Nle1, Hectd3, Spx, Selenoi, Tppp, Rprd2, Pcdha2, Appl1,
Yeats2, Tanc1, Otud4, Ctnnb1, Arpin, Camk2d, Prpsap2, Ift54, Setd2, Spns2, Angptl2, Cfap20, Katnb1, Chlsn, Sfmbt2, Mgrn1, Tspan11, Frem2, Efcab9, ZNF25, Camk2a, Sgpp1, Itgb7, Arhgap31, Wasf3,
Ccnd2, Prr14l, Cnp, Asah1, Fech, PBOV1, Cfap97, Ccnl2, Ksr2, Smad3, Map3k1, Arl15
